Organism: Sus scrofa
Source: Gene Ontology annotations
Aspect: molecular function
Evidence codes: IEA electronic annotation; ISS sequence or structural similarity

Genes annotated directly (2):
- IMPA1 (inositol monophosphatase 1): enables, IEA; ISS
- PDXK (pyridoxal kinase): enables, IEA

GO term: lithium ion binding
Binding to a lithium ion (Li+).
Identifier: GO:0031403
Synonyms: Li+ ion binding
Parent terms: is a alkali metal ion binding
